positive regulation of cell cycle G1/S phase transition (GO:1902808)
Mus musculus, miEAA, GO Annotations indirect mature

microRNAs (42):
- mmu-miR-3064-5p
- mmu-miR-92a-3p
- mmu-miR-186-5p
- mmu-miR-302a-3p
- mmu-miR-9-5p
- mmu-miR-466l-5p
- mmu-miR-203-3p
- mmu-miR-105
- mmu-miR-214-3p
- mmu-miR-129-2-3p
- mmu-miR-150-5p
- mmu-miR-302d-3p
- mmu-miR-1896
- mmu-miR-291a-3p
- mmu-miR-124-3p
- mmu-miR-19b-3p
- mmu-miR-302b-3p
- mmu-miR-137-3p
- mmu-miR-295-3p
- mmu-miR-20a-5p
- mmu-miR-706
- mmu-miR-539-5p
- mmu-miR-1971
- mmu-miR-29b-1-5p
- mmu-miR-466d-5p
- mmu-miR-3085-3p
- mmu-miR-466l-3p
- mmu-miR-1912-3p
- mmu-miR-5127
- mmu-miR-1981-5p
- mmu-miR-19a-3p
- mmu-miR-294-3p
- mmu-miR-1191a
- mmu-miR-466i-5p
- mmu-miR-574-5p
- mmu-miR-466k
- mmu-miR-129-1-3p
- mmu-miR-694
- mmu-miR-26a-5p
- mmu-miR-3061-3p
- mmu-miR-1948-3p
- mmu-miR-686
